Factor: ZNF529 (zinc finger protein 529)
Organism: Homo sapiens
Source: ChIP-Atlas target genes
Method: ChIP-seq peaks within 1 kb of the transcription start site, averaged over public experiments; at most 1,000 genes are listed

Genes ranked by mean peak score (53):
WHRN, SUZ12, BIRC6, ELFN1, PCNX3, ZSCAN32, ZNF174, LRRC43, IL26, TTC1, SGCE, PEG10, MTO1, NOL6, POLR2J3, TRIM15, GBA1, MED21, RND1, CYP2J2, OTOG, KAT8, DPP9, SDC4, DMD,
LOC112694756, ADA, HEBP2, IFI44L, GFRA4, WNT8A, RRN3, FEM1C, NLE1, NCKAP1L, ZNF829, ZNF568, NDUFS7, GJB6, ZNF529, ZNF571, ZNF540, YJU2, DGCR6L, FRA10AC1, ZNF292, SLC6A6, PRKAR1A, ITFG2, ZNF233,
STAT6, ZNF383, TMEM259
